GO term: positive regulation of skeletal muscle tissue growth
Species: Sus scrofa
Database: Gene Ontology annotations
Description: Any process that activates, maintains or increases the rate of skeletal muscle growth.
Identifier: GO:0048633
Synonyms: up regulation of skeletal muscle growth; up-regulation of skeletal muscle growth; upregulation of skeletal muscle growth
Parent terms: is a regulation of skeletal muscle tissue growth; is a positive regulation of developmental growth; is a positive regulation of skeletal muscle tissue development
Regulates: positively regulates skeletal muscle tissue growth
Aspect: biological process
Evidence codes: IEA electronic annotation

Genes annotated directly (2):
- ACTN3 (actinin alpha 3): involved in, IEA
- DLL1 (delta like canonical Notch ligand 1): involved in, IEA
